Organism: Mus musculus
Source: TFLink, small- and large-scale evidence

Targets (7):
- Cdkn1b (cyclin dependent kinase inhibitor 1B)
- Lin28a (lin-28 homolog A)
- Sox2 (SRY (sex determining region Y)-box 2)
- Ccnd1 (cyclin D1)
- Nanog (Nanog homeobox)
- Klf4 (Kruppel-like transcription factor 4 (gut))
- Cxcl15 (C-X-C motif chemokine ligand 15)

Transcription factor: Dach1 (dachshund family transcription factor 1)
